GO term: regulation of synapse maturation
Species: Mus musculus
Database: Gene Ontology annotations
Description: Any process that modulates the extent of synapse maturation, the process that organizes a synapse so that it attains its fully functional state.
Identifier: GO:0090128
Parent terms: is a regulation of developmental process; is a regulation of synapse organization
Regulates: regulates synapse maturation
Child terms with annotated genes: positive regulation of synapse maturation (8); negative regulation of synapse maturation (3)
Aspect: biological process
Evidence codes: IDA direct assay; IEA electronic annotation; IEP expression pattern; IMP mutant phenotype; ISO sequence orthology

Genes annotated directly (20):
- Adgrb3 (adhesion G protein-coupled receptor B3): involved in, IDA (occurs in cerebellar climbing fiber to Purkinje cell synapse) PMID:25611509; IMP (occurs in cerebellar climbing fiber to Purkinje cell synapse) PMID:25611509
- Rock2 (Rho-associated coiled-coil containing protein kinase 2): involved in, IDA (occurs in Schaffer collateral - CA1 synapse) PMID:30826947; IMP (occurs in Schaffer collateral - CA1 synapse) PMID:30826947; IEA
- Dlgap4 (DLG associated protein 4): involved in, IDA (occurs in glutamatergic synapse; occurs in hippocampal formation) PMID:30664629; IMP (occurs in glutamatergic synapse; occurs in hippocampal formation) PMID:30664629
- Disc1 (disrupted in schizophrenia 1): involved in, IMP PMID:17825401
- Cntnap1 (contactin associated protein-like 1): involved in, IDA (occurs in glutamatergic synapse; occurs in cerebral hemisphere) PMID:33148880; IMP (occurs in glutamatergic synapse; occurs in cerebral hemisphere) PMID:33148880
- Snx27 (sorting nexin family member 27): involved in, IEA; ISO
- Ago2 (argonaute RISC catalytic subunit 2): involved in, IEA; ISO
- Fgf7 (fibroblast growth factor 7): involved in, IDA (occurs in GABA-ergic synapse; occurs in hippocampal formation) PMID:20505669; IMP (occurs in GABA-ergic synapse; occurs in hippocampal formation) PMID:20505669
- Nrn1 (neuritin 1): involved in, IDA (occurs in hippocampal formation) PMID:22190461; IMP (occurs in hippocampal formation) PMID:22190461
- Clstn1 (calsyntenin 1): involved in, IDA (occurs in glutamatergic synapse; occurs in hippocampal formation) PMID:24966372; IEP (occurs in glutamatergic synapse; occurs in hippocampal formation) PMID:24966372; IMP (occurs in glutamatergic synapse; occurs in hippocampal formation) PMID:24966372
- Dab1 (disabled 1): involved in, IDA PMID:27624722; IMP PMID:27624722
- Igsf9 (immunoglobulin superfamily, member 9): involved in, ISO; IEA
- Ywhaz (tyrosine 3-monooxygenase/tryptophan 5-monooxygenase activation protein, zeta polypeptide): involved in, IEA; ISO
- Nefl (neurofilament, light polypeptide): involved in, IDA (occurs in neuromuscular junction) PMID:25232125; IDA (occurs in cholinergic synapse) PMID:25232125; IMP (occurs in neuromuscular junction) PMID:25232125; IMP (occurs in cholinergic synapse) PMID:25232125
- Vps35 (VPS35 retromer complex component): involved in, IDA (occurs in glutamatergic synapse; occurs in hippocampal formation) PMID:26521016; IDA (occurs in cerebral cortex) PMID:26521016; IMP (occurs in glutamatergic synapse; occurs in hippocampal formation) PMID:26521016; IMP (occurs in cerebral cortex) PMID:26521016
- Fgf22 (fibroblast growth factor 22): involved in, IDA (occurs in GABA-ergic synapse; occurs in hippocampal formation) PMID:20505669; IMP (occurs in GABA-ergic synapse; occurs in hippocampal formation) PMID:20505669; IDA (occurs in glutamatergic synapse; occurs in hippocampal formation) PMID:27627962; IMP (occurs in glutamatergic synapse; occurs in hippocampal formation) PMID:27627962
- Reln (reelin): involved in, IDA PMID:27624722; IMP PMID:27624722
- Sema7a (sema domain, immunoglobulin domain (Ig), and GPI membrane anchor, (semaphorin) 7A): involved in, IDA (occurs in GABA-ergic synapse; occurs in dorsal plus ventral thalamus) PMID:25201975; IMP (occurs in GABA-ergic synapse; occurs in dorsal plus ventral thalamus) PMID:25201975
- C1ql2 (complement component 1, q subcomponent-like 2): involved in, IDA (occurs in cerebellar climbing fiber to Purkinje cell synapse) PMID:25611509; IMP (occurs in cerebellar climbing fiber to Purkinje cell synapse) PMID:25611509
- Rock1 (Rho-associated coiled-coil containing protein kinase 1): involved in, IDA (occurs in Schaffer collateral - CA1 synapse) PMID:30826947; IMP (occurs in Schaffer collateral - CA1 synapse) PMID:30826947; IEA

Genes annotated directly: involved in, ISO (5):
Camk2b, Mdga1, Mdga2, Nrg2, Sdc2

Further genes annotated to more specific terms (8):
- Anapc2 (anaphase promoting complex subunit 2)
- Arhgef15 (Rho guanine nucleotide exchange factor 15)
- Cdc20 (cell division cycle 20)
- Dab2ip (disabled 2 interacting protein)
- Neurl1a (neuralized E3 ubiquitin protein ligase 1A)
- Neurod2 (neurogenic differentiation 2)
- Nfatc4 (nuclear factor of activated T cells, cytoplasmic, calcineurin dependent 4)
- Nrxn1 (neurexin I)
